# DCAF11

Organism: Homo sapiens
Source: Harmonizome dataset Pathway Commons Protein-Protein Interactions
Set type: interacting protein
Association: protein-protein associations from low-throughput or high-throughput protein-protein interaction data
Measurement: association by data aggregation

DDB1 and CUL4 associated factor 11. This gene encodes a WD repeat-containing protein that interacts with the COP9 signalosome, a macromolecular complex that interacts with cullin-RING E3 ligases and regulates their activity by hydrolyzing cullin-Nedd8 conjugates. Multiple alternatively spliced transcript variants have been found for this gene. [provided by RefSeq, Jul 2009] (NCBI Entrez Gene Database, 80344)

Genes (146):
ABCB10, ABCD3, ACBD5, ADSL, AGPS, ALDH7A1, ALDH9A1, AMBRA1, ANKFY1, ANKHD1, ASNS, ASPSCR1, BTBD1, BTBD2, BTBD9, CAND1, CBFB, CBR1, CCDC47, CEP170, CKS1B, CLPB, COMT, COP1, COPA,
COPS2, COPS3, COPS4, COPS5, COPS6, COPS7A, COPS7B, COPS8, COPS9, CRBN, CUL1, CUL2, CUL3, CUL4A, CUL4B, CUL5, DCAF1, DCAF10, DCAF12, DCAF15, DCAF16, DCAF17, DCAF4, DCAF5, DCAF6,
DCAF8, DDA1, DDB1, DDB2, DNAJB2, DPY19L1, DPY19L3, DTL, DYNC1H1, DYNC1I2, DYNC1LI1, ECHS1, ELOB, ELOC, ERCC8, ESD, ETFA, FARSB, FBXO11, FBXO17, FBXO22, FBXO44, FBXO7, FBXW9, FEM1B,
FKBP4, GMPS, GOLPH3, GPS1, GPS2, HADHA, HAT1, HDAC3, HNF4A, IDH3A, KCTD3, KLHL13, KLHL15, KLHL18, KLHL20, KLHL22, KLHL24, KLHL42, KLHL8, KLHL9, LAP3, LARS1, LRBA, LRR1, LRRC14,
LTA4H, LYZ, MAGED1, MAPK6, MATR3, MAX, MCM2, MOGS, MTCH2, MYC, NAMPT, NANS, NCOR1, NDUFS8, NEDD4L, NEDD8, NRBF2, NUDC, PA2G4, PAGE1, PARP11, PGK1, PHGDH, PRKAA1, PRKDC,
RBBP7, RCN1, RNF114, RNF7, SEPTIN9, SHKBP1, SHMT2, SKP2, SRM, TARS1, TBL1XR1, TMEM11, TMEM160, TOR1AIP2, TRPC4AP, UBC, UCHL3, VCP, WARS1, WDTC1, ZYG11B

Link: http://www.ncbi.nlm.nih.gov/gene/80344
